olfactory receptor activity
Xenopus tropicalis, Gene Ontology annotations

Combining with an odorant and transmitting the signal from one side of the membrane to the other to initiate a change in cell activity in response to detection of smell.

Identifier: GO:0004984
Synonyms: odorant receptor activity
Parent terms: is a transmembrane signaling receptor activity
Aspect: molecular function
Evidence codes: IBA biological aspect of ancestor; IEA electronic annotation

Genes annotated directly: enables, IEA; IBA (153):
LOC100485112 LOC100485431 LOC100485882 LOC100488194 LOC100488505 LOC100488958 LOC100491436 LOC100491961 LOC100498228 LOC101730588 LOC101732303 LOC105945323 LOC105945343 LOC105945350 LOC105945888 LOC108648068 LOC108648069 LOC108648080 LOC108648152 LOC108648796 LOC116406814 LOC116407794 LOC116407799 LOC116407800 LOC116408612
LOC116409529 LOC116409530 LOC116409604 LOC116409613 LOC116409615 LOC116409622 LOC116409629 LOC116409630 LOC116409655 LOC116412148 LOC116412152 LOC116412154 LOC116412157 LOC116412160 LOC116412163 LOC116412173 LOC116412178 LOC116412180 LOC116412264 LOC116412313 LOC116412338 LOC116412341 LOC116412346 or10bl2 or10bn1b
or10bq1 or10g2 or11an13c or11an13d or11an13e or11an13g or11an13h or11an14 or11an15 or11an16b or11an17 or11an17b or11an18 or11an19 or11h4 or11l1 or12d3 or12n1 or13aq1g or13ar1 or13ar3 or13ar4 or13ar5 or13as1 or13au2
or13c2 or13c5 or15a1f or15a2 or15a4 or15e1ac or15e1d or15e1n or15e1p or15e1w or15f2 or15h1i or15h1k or15h3 or15i1 or16h2b or16h2c or1ax2b or1s1 or2bd1 or2t2 or2t27 or2t4 or51ao2 or52ak1a
or52d1 or52k1 or52l1l or52m1 or52p1l or55f3 or55f3b or55h1 or5ap2 or5ar11b or5ar17b or5ar27b or5ar31 or5ar32 or5ar35d or5ar36 or5ar54 or5ar7 or5au1 or5b12 or5dd1d or5dd2 or5dd2b or5dd3 or5dk1
or5do10 or5do10b or5do4f or5do5 or5do5f or5f1l1 or5f1l1.2 or5f1l1.3 or5f1l2 or5i1 or5l1 or5m8 or64h1 or64i1 or64i3 or64i4 or64j1 or65b3 or65b8 or6c3 or6t1 or7c1 or8a1 or8g1 or8u9
vn2r1 XB5876791 XB5946328

Genes annotated directly: enables, IEA (372):
or5ar12, or15e1v, or6ak1, or65b5, or11an3, or15e5, or16e1, or5as1, or5do4b, or5ar4d, or15e1i, or15e1l, or15e1b, LOC116409605, or5ar26, or15a1d, or10bk3, or65b7, or15a1k, or13ar2, or11am3d, or11an7, or52ak1, or13au1d, or51ao1,
or15h4, or15h1j, or15f1d, or10bk1, or11am3b, or5ar20, or5ar37, or5ar29, LOC116412266, or15e1ah, or11am1e, or15e1aj, or30a3, or15e1z, or5ar44, or10bo1, or11am1b, or11am3, or16s1, or56c1, or10bk2, or55f1b, or13aq1d, or5ar33, or5ar45,
or6c70, LOC116409620, LOC116409608, or15h1h, LOC116409527, or5do4e, or13au3, or5do8c, or15e1m, or10bk1b, or30a1d, or16r1, or11an4, or16p1, or5ar28b, or65b4, or5dl1, or10bl1, or30a1g, or16b1j, or5ar11, or6ai1, or15h1g, or15e1a, or11an2,
or13au1, or4a5, or11an5, or5dj1c, or13ar1b, or16b1e, or13ar1c, or16a5, or15a1i, or16b1h, or5ar41, or15e1ad, or16b3, or15a1, LOC116409595, or16b2c, or11an20, or1ax2, or5do6, or16o1, or5dp1, XB5900534, or16i1, or15a1e, or15h1c,
or15a5, or8bo1, or16b1l, or13aq1e, or5ar35b, or15e3, or15e1h, or5ds1, or15e1ak, or15e1aa, or5ar4b, or5ar8, or5ar15, or15e4, or15e1k, LOC108648066, or16k1b, or55f1c, or5ar25, or5ar55, or11am1c, or15e1c, or12n1c, LOC108646258, or5ar17,
or5ar35, or64i1c, or5ar38, or16a4, or55f1, or5dt1, or5do5c, or1ax1, or16a3, or5ar13, or64h3, XB5765047, or12n1b, or13aq3, or11am2, or52ak1d, or6n2, or15d1, or16g1, or16d3, or5do5b, or11an9b, or5ar16b, or5ar18, or5ar42,
or16b1g, or16n1, or5do5e, or15f1b, or11an11, or10bm1, or30a1b, or5ar6, or11an9d, or16f1, or5ar35c, or5ar4, or13aq1h, or15g1, or4bu1, or5du1, or5do3, or11am3c, LOC105946290, or5dn1b, or65a1, or15e1o, or16d4b, or64i2, or5ar43,
or5do8, or16m1b, or5ar49, or30a4, or14ap1, or6am1, or15e1g, or5ar21, or11an10, or5do5d, or16m1, or11an16, or11am1d, or16a1, or15c1, or10bp1b, or55g2, or52ak1c, or30a1h, or15a1h, or5do2, or16b1k, or16b1, or15e2, or5ar46,
or15f1c, or64i1b, or51an1, or15e1ag, or6al1, or64j1b, or5dn1, or13aq1, LOC116409594, or11an8, or30c1, or13aq1c, or15h1, or16c1, LOC116409745, or5do4d, or10bn1, or30a1e, or11an13, or16a2, LOC100497626, or15e1ab, or5de1, or16d7, or65b6,
or15a1l, or6ag1, or55f1d, or5ar30, or30g1, or16d1b, or16q2, or30a1f, or15e1ai, or15e1r, or11an9, LOC100497780, LOC108646259, or16b1d, or5dr1, or11an6, or15e1x, or15h1l, or30f1, or13aq1b, or30a2, or5dd1c, or5do9, or13ap1, or5dj1b,
or15h1d, or15h2, or13aq1f, or15e1j, or5ar40, or16b1f, or5ar51, or16u1, or5dm1, or13aq2, or5do10c, or5ar34, or15e1y, or15b1, or13aq4, or5dv1, or10bn2, or5do7b, or11am1f, or65a2, or16h1, or16d2, or5ar47, or11an12, or5dj1d,
or5do6b, or4e2, or5ar48, or15e1u, or5ar10, or11an13f, or5do4c, or5ar5, or6b31, or15e1ae, or52al1, or6b32, or5ar52, or30e1, or13aq1i, or13au1b, or5ar50, or5do1, or15a1b, or5ar9, or10br1, or5ar19, or15a1m, or11am4, or11am1,
or5ar21b, LOC116409621, or5ar16, or15f1, or16b1i, or30f1b, or52ak1b, or5do8e, or13au1c, or5ar53, or15e1e, or30a4b, or11an13b, or16k1, or5dd1, or5do7, or16j1, or5ar4c, or16d4, or64h2, or65a4, or13at1, or55g1, or5ar4e, or5do8d,
or15e1s, or5do8b, LOC116409526, or15h1e, or16t1, or16d1, or15e1q, or16b2, or65a1b, or16l1, or6aj1, or65a3, or5ar39, or10bk1c, or15a1j, or5ar28, or15a1g, LOC116409616, or5do4, or15e1, or16b1b, or5dj1, or30a1c, LOC116409596, or15h1f,
or16b1c, or11an1, LOC116409607, or65b1b, or16j1b, or10bm2, or65b2, or15e1af, or16b2b, or11am1g, or55f2, or16d5, or16b2d, or15e1t, or15e1f, or16q1, or5ar27, or16d6, or15a1c, or64l1, or10bp1, or16b2.2

Genes annotated directly: enables, IBA (270):
fam98b, gpr148, LOC100485036, LOC100485078, LOC100485541, LOC100485695, LOC100485726, LOC100485793, LOC100485872, LOC100485902, LOC100486026, LOC100486100, LOC100486140, LOC100486431, LOC100486623, LOC100486940, LOC100486975, LOC100487275, LOC100488070, LOC100488285, LOC100488539, LOC100489019, LOC100489177, LOC100489228, LOC100489384,
LOC100489493, LOC100489544, LOC100489874, LOC100489938, LOC100490278, LOC100490612, LOC100490739, LOC100490793, LOC100491161, LOC100491289, LOC100491305, LOC100491417, LOC100491612, LOC100491783, LOC100491787, LOC100491799, LOC100492011, LOC100492027, LOC100492335, LOC100492592, LOC100492663, LOC100492797, LOC100493003, LOC100493187, LOC100493565,
LOC100493684, LOC100493846, LOC100494661, LOC100494756, LOC100494882, LOC100494911, LOC100495609, LOC100495989, LOC100496130, LOC100496160, LOC100496538, LOC100496978, LOC100497081, LOC100497132, LOC100497240, LOC100497451, LOC100497608, LOC100497872, LOC100498054, LOC100498180, LOC100498544, LOC101730256, LOC101730267, LOC101730295, LOC101730344,
LOC101730534, LOC101730651, LOC101731097, LOC101731098, LOC101731163, LOC101731224, LOC101731498, LOC101731654, LOC101731754, LOC101731944, LOC101731992, LOC101732835, LOC101732877, LOC101732890, LOC101732976, LOC101733075, LOC101733358, LOC101733408, LOC101733857, LOC101733925, LOC101734017, LOC101734359, LOC101734540, LOC101734811, LOC101734834,
LOC101734973, LOC101735091, LOC101735092, LOC101735195, LOC101735240, LOC101735260, LOC101735291, LOC105945325, LOC105945344, LOC105945346, LOC105945348, LOC105945395, LOC105945398, LOC105945400, LOC105945565, LOC105945566, LOC105945567, LOC105945568, LOC105945571, LOC105945708, LOC105946865, LOC105947090, LOC105947814, LOC105947815, LOC105947908,
LOC105948083, LOC105948131, LOC105948380, LOC105948384, LOC108644787, LOC108646245, LOC108646263, LOC108646265, LOC108646266, LOC108646269, LOC108648065, LOC108648073, LOC108648074, LOC108648285, LOC108648286, LOC108648288, LOC108648388, LOC108648794, LOC108648797, LOC108648841, LOC116406787, LOC116406804, LOC116406805, LOC116406806, LOC116406807,
LOC116406808, LOC116406809, LOC116406810, LOC116406811, LOC116406812, LOC116406815, LOC116406816, LOC116406830, LOC116406832, LOC116406837, LOC116406838, LOC116406839, LOC116406841, LOC116406842, LOC116406843, LOC116406844, LOC116407668, LOC116407775, LOC116407777, LOC116407778, LOC116407779, LOC116407782, LOC116407787, LOC116407788, LOC116407789,
LOC116407790, LOC116407791, LOC116407792, LOC116407793, LOC116407795, LOC116407796, LOC116407797, LOC116407798, LOC116407801, LOC116407997, LOC116408212, LOC116408611, LOC116408613, LOC116408614, LOC116408616, LOC116408617, LOC116408618, LOC116408619, LOC116408718, LOC116408719, LOC116408720, LOC116408926, LOC116409494, LOC116409545, LOC116409546,
LOC116409547, LOC116409548, LOC116409549, LOC116409550, LOC116409552, LOC116409553, LOC116409554, LOC116409555, LOC116409556, LOC116409559, LOC116409560, LOC116409584, LOC116409585, LOC116409587, LOC116409593, LOC116409599, LOC116409624, LOC116409625, LOC116409626, LOC116409628, LOC116409631, LOC116409632, LOC116409633, LOC116409635, LOC116409636,
LOC116409637, LOC116409638, LOC116409639, LOC116409642, LOC116409643, LOC116409644, LOC116409645, LOC116409646, LOC116409647, LOC116409648, LOC116409649, LOC116409658, LOC116411006, LOC116411024, LOC116411025, LOC116412138, LOC116412139, LOC116412140, LOC116412141, LOC116412142, LOC116412144, LOC116412147, LOC116412150, LOC116412151, LOC116412161,
LOC116412165, LOC116412166, LOC116412167, LOC116412168, LOC116412169, LOC116412170, LOC116412171, LOC116412172, LOC116412175, LOC116412176, LOC116412177, LOC116412179, LOC116412231, LOC116412258, LOC116412339, LOC116412342, LOC116412343, LOC116412344, LOC116412345, LOC116412368
